taurine transmembrane transport
Xenopus tropicalis, Gene Ontology annotations

The directed movement of taurine into, out of or within a cell, or between cells, by means of some agent such as a transporter or pore.

Identifier: GO:0015734
Parent terms: is a alkanesulfonate transmembrane transport; is a nitrogen compound transport
Aspect: biological process
Evidence codes: IBA biological aspect of ancestor

Genes annotated directly (1):
- slc6a6 (solute carrier family 6 member 6): involved in, IBA
